Organism: Caenorhabditis elegans
Source: Gene Ontology annotations
Aspect: biological process
Evidence codes: IMP mutant phenotype

Genes annotated directly (3):
- gar-3 (Muscarinic acetylcholine receptor gar-3): involved in, IMP (has input sphk-1) PMID:22588719
- gex-3 (Membrane-associated protein gex-3): involved in, IMP (occurs in HSN; has input nab-1; has input snb-1; has input syd-2) PMID:24439377
- wve-1 (WH2 domain-containing protein;Wiskott-Aldrich syndrome protein family member): involved in, IMP (occurs in HSN; has input nab-1; has input snb-1; has input syd-2) PMID:24439377

Further genes annotated to more specific terms (1):
- ric-7 (CRAL-TRIO domain-containing protein;DUF1336 domain-containing protein;uncharacterized protein)

GO term: positive regulation of protein localization to synapse
Any process that activates or increases the frequency, rate or extent of protein localization to synapse.
Identifier: GO:1902474
Synonyms: positive regulation of protein localisation to synapse; up regulation of protein localisation to synapse; up regulation of protein localization to synapse; up-regulation of protein localisation to synapse; up-regulation of protein localization to synapse; upregulation of protein localisation to synapse
Parent terms: is a regulation of protein localization to synapse; is a positive regulation of protein localization
Regulates: positively regulates protein localization to synapse
Child terms with annotated genes: positive regulation of protein localization to presynapse (1)
